Relations of Saccharomyces cerevisiae CLN3 in curated interaction databases, through Pathway Commons

CLN3 interacts with CCR4 (BioGRID) [PMID 29158339]; FAR1 (BioGRID) [PMID 8395009, 24909323]; SSA1 (IntAct/BioGRID) [PMID 19536198, 23217712]; SSA2 (IntAct/BioGRID) [PMID 23217712].
CLN3 is in a complex with CKS1 (IntAct) [PMID 14681455].